# idiopathic scoliosis

Organism: Homo sapiens
Source: DISEASES (Jensen lab), experiments channel; confidence from 1 to 5

A scoliosis with no known cause.

Genes annotated directly: confidence 1, TIGA (75):
- AGMO (alkylglycerol monooxygenase)
- ARF1 (ARF GTPase 1)
- ARID3C (AT-rich interaction domain 3C)
- BCKDHB (branched chain keto acid dehydrogenase E1 subunit beta)
- BOC (BOC cell adhesion associated, oncogene regulated)
- BOLA1 (bolA family member 1)
- C1orf226 (chromosome 1 open reading frame 226)
- C1orf35 (chromosome 1 open reading frame 35)
- CCL27 (C-C motif chemokine ligand 27)
- CFAP44 (cilia and flagella associated protein 44)
- CHLSN (cholesin)
- CNTFR (ciliary neurotrophic factor receptor)
- COL10A1 (collagen type X alpha 1 chain)
- CREB5 (cAMP responsive element binding protein 5)
- CSMD1 (CUB and Sushi multiple domains 1)
- DCTN3 (dynactin subunit 3)
- DNAI1 (dynein axonemal intermediate chain 1)
- ENHO (energy homeostasis associated)
- FAM219A (family with sequence similarity 219 member A)
- FRK (fyn related Src family tyrosine kinase)
- FTO (FTO alpha-ketoglutarate dependent dioxygenase)
- GALT (galactose-1-phosphate uridylyltransferase)
- GBGT1 (globoside alpha-1,3-N-acetylgalactosaminyltransferase 1 (FORS blood group))
- GJC2 (gap junction protein gamma 2)
- GNB1L (G protein subunit beta 1 like)
- GP1BB (glycoprotein Ib platelet subunit beta)
- GUK1 (guanylate kinase 1)
- H2AC20 (H2A clustered histone 20)
- H2AC21 (H2A clustered histone 21)
- H2BC21 (H2B clustered histone 21)
- H3C14 (H3 clustered histone 14)
- H3C15 (H3 clustered histone 15)
- H4C14 (H4 clustered histone 14)
- H4C15 (H4 clustered histone 15)
- IBA57 (iron-sulfur cluster assembly factor IBA57)
- IL11RA (interleukin 11 receptor subunit alpha)
- KIF24 (kinesin family member 24)
- MED22 (mediator complex subunit 22)
- MEOX2 (mesenchyme homeobox 2)
- MRPL55 (mitochondrial ribosomal protein L55)
- MTMR11 (myotubularin related protein 11)
- MYORG (myogenesis regulating glycosidase)
- NKX6-1 (NK6 homeobox 1)
- NT5DC1 (5'-nucleotidase domain containing 1)
- NUDT2 (nudix hydrolase 2)
- OBP2B (odorant binding protein 2B)
- OTUD7B (OTU deubiquitinase 7B)
- PHF24 (PHD finger protein 24)
- PLXNA2 (plexin A2)
- RPGRIP1L (RPGRIP1 like)
- RPL7A (ribosomal protein L7a)
- RPP25L (ribonuclease P/MRP subunit p25 like)
- RTL10 (retrotransposon Gag like 10)
- SEC16B (SEC16 homolog B, endoplasmic reticulum export factor)
- SEPTIN5 (septin 5)
- SF3B4 (splicing factor 3b subunit 4)
- SH2D1B (SH2 domain containing 1B)
- SIGMAR1 (sigma receptor chaperone 1)
- SOX6 (SRY-box transcription factor 6)
- SPMIP6 (sperm microtubule inner protein 6)
- SURF1 (SURF1 cytochrome c oxidase assembly factor)
- SURF2 (surfeit 2)
- SURF4 (surfeit 4)
- SURF6 (surfeit 6)
- SV2A (synaptic vesicle glycoprotein 2A)
- TBX1 (T-box transcription factor 1)
- TENT5A (terminal nucleotidyltransferase 5A)
- TLX1 (T cell leukemia homeobox 1)
- TRIL (TLR4 interactor with leucine rich repeats)
- UAP1 (UDP-N-acetylglucosamine pyrophosphorylase 1)
- UBAP1 (ubiquitin associated protein 1)
- UHMK1 (U2AF homology motif kinase 1)
- UNCX (UNC homeobox)
- WNT3A (Wnt family member 3A)
- ZFAND2A (zinc finger AN1-type containing 2A)

Genes annotated directly: confidence 2, TIGA (12):
- CDH13 (cadherin 13)
- LINC03041 (long independently transcribed non-coding RNA 3041)
- ADGRG6 (adhesion G protein-coupled receptor G6)
- MEIS1 (Meis homeobox 1)
- TNIK (TRAF2 and NCK interacting kinase)
- PHLPP1 (PH domain and leucine rich repeat protein phosphatase 1)
- HIVEP2 (HIVEP zinc finger 2)
- BCL2 (BCL2 apoptosis regulator)
- MAGI1 (membrane associated guanylate kinase, WW and PDZ domain containing 1)
- BNC2 (basonuclin zinc finger protein 2)
- KDSR (3-ketodihydrosphingosine reductase)
- LBX1 (ladybird homeobox 1)

Identifier: DOID:0060250
Parent terms: is a scoliosis
